nhr-23 (Nuclear hormone receptor family member nhr-23)
Caenorhabditis elegans, TFLink, small- and large-scale evidence

Targets (2443):
aagr-3, aagr-4, aakb-2, aakg-5, aars-1, aars-2, aat-3, abce-1, abcf-1, abcf-2, abcf-3, abf-6, abhd-11.2, abhd-12, abhd-3.2, abhd-5.2, abi-1, abl-1, abtm-1, acbp-3, acdh-13, acdh-7, acdh-9, acer-1, acin-1,
acl-1, acl-2, acl-6, acly-2, aco-1, aco-2, acp-6, acs-1, acs-12, acs-13, acs-17, acs-19, acs-2, act-1, act-2, act-3, acy-1, acy-3, adh-1, adm-2, adm-4, adr-1, adt-2, aex-1, affl-2,
afmd-2, agef-1, agl-1, ags-3, agt-2, aha-1, ahcy-1, ahsa-1, ain-1, aip-1, aipl-1, air-1, air-2, aka-1, akap-1, akap-17A, akir-1, akt-2, alfa-1, alg-1, alg-2, alg-5, algn-10, algn-13, algn-14,
algn-5, algn-6, algn-8, alh-1, alh-10, alh-3, alh-4, alh-9, allo-1, alx-1, aly-2, aly-3, ama-1, aman-2, amph-1, amx-3, ani-1, ant-1.1, ant-1.2, apa-2, apb-1, ape-1, apg-1, apl-1, apm-1,
apm-3, app-1, aps-1, aps-2, aps-3, apy-1, aqp-10, aqp-9, arf-5, arf-6, ari-1.4, arid-1, arl-13, arle-14, arp-1, arp-11, arrd-14, arrd-18, arrd-19, arrd-22, arv-1, arx-2, arx-3, arx-6, arx-7,
asb-2, asd-1, asg-2, ash-2, aspm-1, atad-3, atat-2, atf-2, atf-4, atf-6, atf-7, atf-8, atfs-1, atg-16.1, atg-16.2, atg-18, atg-2, atg-3, atg-9, atg9, atgl-1, atgp-1, athp-1, atl-1, atm-1,
atp-1, atp-2, atp-3, atp-4, atp-5, atrn-1, attf-2, attf-3, attf-5, atx-2, atx-3, ave-1, baf-1, bag-1, bath-36, bath-38, bath-40, bath-41, bath-42, bbs-9, bcc-1, bcl-7, bed-1, best-1, best-14,
best-17, bet-2, bgal-1, bgnt-1.3, bigr-1, bir-1, bir-2, bli-6, bmy-1, bpnt-1, bra-2, brc-1, bre-4, bre-5, btbd-10, btf-1, bub-1, bus-18, C51G7.1, C51G7.5, cacn-1, cal-5, calf-1, calu-1, calu-2,
cap-1, cap-2, capg-1, cars-1, cas-1, cash-1, catp-1, cav-2, cblc-1, cbp-1, ccar-1, ccch-1, ccch-3, ccdc-47, ccf-1, cchl-1, ccnk-1, cct-1, cct-2, cct-4, cct-6, cct-7, cct-8, ccz-1, cdap-2,
cdc-14, cdc-48.1, cdc-6, cdc-73, cdf-1, cdgs-1, cdh-10, cdh-7, cdk-1, cdk-11.1, cdk-11.2, cdk-12, cdk-2, cdk-5, cdk-7, cdk-9, cdkr-3, cdl-1, cdo-1, cdr-6, cdt-1, cdt-2, cebp-1, cebp-2, cec-10,
cec-3, cec-5, ceclc-5, ced-5, cee-1, ceh-100, ceh-20, ceh-38, ceh-7, cel-1, cept-2, cest-24, cest-5.1, cey-4, cfim-1, cfim-2, cgh-1, cgp-1, chaf-1, chaf-2, chat-1, chc-1, chch-3, chd-1, chd-3,
chd-7, che-10, che-13, che-14, chil-24, chin-1, chk-1, chmp-7, chst-1, chup-1, cic-1, cids-1, cids-2, cima-1, cJTB-like, ckb-4, cku-80, clc-2, clec-104, clec-180, clec-53, clec-57, clec-87, clh-5, clic-1,
clip-1, clp-10, clp-2, clp-4, clp-7, clp-9, clpp-1, cls-2, cls-3, clsp-1, clu-1, cmt-1, cnb-1, cnc-3, cnc-8, cnk-1, cnnm-2, cnp-3, cnt-1, cnx-1, coa-3, coa-4, coel-1, cogc-2, cogc-4,
cogc-6, coh-1, col-103, col-117, col-123, col-128, col-142, col-144, col-147, col-149, col-160, col-167, col-169, col-172, col-176, col-185, col-2, col-36, col-38, col-41, col-42, col-46, col-47, col-62, col-63,
col-71, col-72, col-77, col-8, col-88, col-93, col-94, com-1, copa-1, copb-2, copd-1, copg-1, copz-1, coq-1, coq-3, cox-10, cox-14, cox-4, cox-5A, cox-5B, cox-6A, cox-6B, cox-6C, cpf-1, cpf-2,
cpg-3, cpi-1, cpi-2, cpin-1, cpn-3, cpsf-1, cpt-2, cpz-1, cpz-2, cra-1, crh-1, crh-2, cri-2, cri-3, crn-7, crt-1, csa-1, csb-1, csc-1, csn-1, csn-5, ctf-4, ctg-1, cts-1, cul-1,
cul-3, cul-4, cup-14, cup-15, cup-2, cup-5, cut-6, cuti-1, cutl-1, cwc-15, cyb-1, cyb-3, cyc-1, cyc-2.1, cye-1, cyk-3, cyk-4, cyl-1, cyld-1, cyn-1, cyn-10, cyn-11, cyn-12, cyn-15, cyn-3,
cyn-4, cyn-5, cyn-6, cyn-7, cyp-13A10, cyp-13A2, cyp-13A5, cyp-14A1, cyp-25A4, cyp-29A4, cyp-33A1, cyp-33C4, cyp-33C5, cyp-33C7, cyp-34A8, cytb-5.1, czw-1, daao-1, dad-1, daf-10, daf-15, daf-18, daf-19, daf-2, daf-31,
daf-6, daf-9, dagl-2, dao-4, dao-5, dbd-2, dbt-1, dcaf-1, dcn-1, dcp-66, dct-8, ddb-1, ddo-2, ddp-1, ddx-15, ddx-17, ddx-19, ddx-23, denn-4, dep-1, dgk-2, dhhc-1, dhhc-10, dhhc-14, dhhc-4,
dhhc-7, dhhc-9, dhod-1, dhp-1, dhs-1, dhs-11, dhs-13, dhs-16, dhs-2, dhs-25, dhs-27, dhs-29, dhs-6, dhs-8, did-2, die-1, dif-1, din-1, dis-3, disl-2, dlc-1, dld-1, dlg-1, dli-1, dlk-1,
dlst-1, dna-2, dnc-1, dnc-2, dnc-3, dnc-4, dnj-1, dnj-10, dnj-11, dnj-12, dnj-13, dnj-14, dnj-19, dnj-20, dnj-22, dnj-25, dnj-28, dnj-29, dnj-9, dnsn-1, dog-1, dohh-1, dot-1.1, dpf-3, dpm-3,
dpr-1, dpy-10, dpy-11, dpy-2, dpy-20, dpy-22, dpy-23, dpy-26, dpy-27, dpy-3, dpy-30, dpy-4, dpy-5, dpy-6, dpy-7, dpy-8, dpy-9, dpyd-1, drag-1, drap-1, dre-1, drr-2, dscc-1, dsh-2, dtmk-1,
dus-2, duxl-1, dvc-1, dxbp-1, dyci-1, dyn-1, eaf-1, ears-1, ears-2, eas-1, ebp-2, ech-5, ect-2, edc-4, eea-1, eef-1A.1, eef-1B.1, eef-1B.2, eef-1G, eef-2, eel-1, eff-1, efl-1, efn-2, efr-3,
egas-1, egg-5, egl-27, egl-30, egl-4, egl-44, egl-45, ego-2, ehbp-1, ehs-1, eif-1, eif-1.A, eif-2A, eif-2Bbeta, eif-2Bdelta, eif-2beta, eif-2Bgamma, eif-2gamma, eif-3.B, eif-3.C, eif-3.D, eif-3.E, eif-3.G, eif-3.H, eif-3.I,
eif-3.J, eif-3.K, eif-6, ekl-1, ekl-4, ekl-5, ekl-6, elb-1, elo-1, elo-4, elpc-2, elt-1, elt-3, emb-1, emb-27, emb-4, emb-5, emc-6, emr-1, emre-1, enpl-1, ent-6, enu-3.1, eor-1, eor-2,
epc-1, epg-6, epg-7, epg-8, epn-1, ept-1, erfa-1, erfa-3, ergi-3, erh-1, eri-5, erm-1, erp-44.2, ess-2, etr-1, ets-6, evl-14, evl-18, exc-15, exo-1, exoc-7, exoc-8, exos-2, exos-3, exos-4.1,
exos-7, exos-8, exos-9, fah-1, fahd-1, fan-1, far-5, farl-11, fars-1, fars-3, fasn-1, fat-3, fat-6, fau-1, fbxa-13, fbxa-145, fbxa-3, fbxa-50, fbxa-61, fbxa-64, fbxa-72, fbxa-76, fbxa-77, fbxa-90, fbxb-58,
fbxb-72, fbxb-85, fbxb-88, fbxb-96, fbxc-19, fbxc-23, fbxc-33, fbxc-36, fbxc-44, fcd-2, fce-2, fcp-1, fdgt-1, fem-2, fib-1, fig-1, figl-1, fip-5, fipp-1, fipr-17, fipr-21, fis-2, fkb-1, fkb-2, fkb-3,
fkb-5, fkb-6, fkb-7, FKBP-2, fkh-7, flap-1, flcn-1, fld-1, fln-2, fmo-2, fmo-4, fmo-5, fncm-1, frg-1, frpr-14, ftt-2, fubl-2, fubl-3, fum-1, fust-1, fzr-1, gad-1, gap-3, gas-1, gbas-1,
gbf-1, gbh-1, gbh-2, gcc-1, gcn-1, gcn-2, gcst-1, gcy-31, gcy-33, gdh-1, gdi-1, gei-1, gei-14, gei-6, gen-1, gex-3, gfi-3, gfl-1, gfm-1, ggtb-1, git-1, glb-1, glct-5, gld-2, gld-3,
glit-1, gln-3, glo-4, glod-4, glr-3, glr-6, glrx-10, glt-5, gly-11, gly-12, gly-13, gly-20, gly-5, gly-6, gly-7, gly-8, gly-9, gmeb-1, gmn-1, gmps-1, gna-1, gob-1, gon-4, got-2.2, gpa-12,
gpa-9, gpap-1, gpd-2, gpdh-1, gpr-1, gpr-2, gpx-5, gras-1, grd-10, grd-13, grd-3, grk-1, grl-10, grl-31, grld-1, grp-1, grsp-1, grsp-2, grsp-3, grsp-4, gsa-1, gsp-1, gsp-2, gsr-1, gss-1,
gst-12, gst-20, gst-27, gst-33, gst-42, gst-43, gst-44, gst-5, gst-7, gst-9, gstk-1, gtbp-1, gtf-2E2, gtf-2H2C, gtsf-1, gut-2, haao-1, hach-1, haf-2, haf-3, haf-6, haf-7, hal-3, har-1, hars-1,
hat-1, hcf-1, hcp-1, hcp-2, hcp-3, hcp-6, hda-1, hda-11, hda-6, hecd-1, hel-1, hex-3, hgap-1, hgo-1, hgrs-1, hhat-1, hid-1, hil-2, hil-7, him-10, him-17, hinf-1, hint-3, hir-1, hira-1,
his-1, his-2, his-24, his-3, his-4, his-48, his-72, hlh-11, hlh-30, hmbx-1, hmg-1.1, hmg-1.2, hmg-11, hmg-20, hmg-4, hmg-6, hmgr-1, hmgs-1, hog-1, hop-1, hphd-1, hpk-1, hpo-18, hpo-19, hpo-29,
hpo-35, hpo-8, hpo-9, hpr-17, hpr-9, hrde-4, hrg-1, hrpa-1, hrpf-1, hrpf-2, hrpk-1, hrpr-1, hrpu-1, hrpu-2, hsb-1, hsd-3, hsp-1, hsp-110, hsp-3, hsp-4, hsp-43, hsp-6, hsp-60, hsp-90, hsr-9,
hst-1, hst-2, hst-6, htz-1, hum-5, hut-1, hxk-2, hxk-3, hyl-2, hyls-1, icd-1, icd-2, icl-1, icp-1, idh-1, idh-2, idha-1, idhb-1, idhg-1, ifbp-1, ife-2, ife-3, ife-4, ifet-1, iff-1,
iff-2, ifg-1, ift-43, ift-81, ify-1, igdb-1, igdb-2, ikke-1, ile-1, ile-2, ilkp-1, ilys-3, ima-1, ima-2, ima-3, imb-1, imb-3, immp-1, immt-1, imp-2, impt-1, ina-1, inf-1, ins-39, insc-1,
ints-1, ints-11, ints-2, ints-3, ints-4, ints-5, ints-6, ints-8, ints-9, inx-12, inx-13, inx-5, ipla-6, ippk-1, ire-1, irld-6, iscu-1, islo-1, isp-1, isw-1, isy-1, itsn-1, ivd-1, ivns-1, jac-1,
jhdm-1, jmjc-1, jmjd-1.2, jmjd-4, jtr-1, jun-1, kars-1, kbp-1, kbp-3, kbp-4, kbp-5, kcc-1, kel-1, kel-3, kgb-1, kin-1, kin-20, kin-29, kin-3, klc-1, kle-2, klf-1, klf-3, klp-15, klp-18,
klp-19, knl-1, knl-2, knl-3, krr-1, ksr-2, kup-1, kvs-3, kynu-1, lact-3, lact-5, lact-8, lact-9, larp-1, larp-5, lbp-4, lbp-9, lcmt-1, ldb-1, ldh-1, ldp-1, lec-1, lec-4, lem-2, lem-3,
lem-4, lep-2, let-383, let-391, let-4, let-504, let-526, let-607, let-630, let-70, let-711, let-716, let-721, let-858, let-99, lev-9, lex-1, lgc-25, lgc-27, lgc-45, lgg-1, lgg-2, lgl-1, lido-13, lido-7,
lig-1, lig-4, lim-9, lin-13, lin-14, lin-15B, lin-22, lin-23, lin-25, lin-28, lin-29, lin-35, lin-36, lin-38, lin-40, lin-42, lin-45, lin-46, lin-49, lin-5, lin-53, lin-54, lin-59, lin-61, lin-66,
lin-7, lin-9, lipl-6, lir-3, lit-1, lmd-1, lmd-2, lmtr-2, lmtr-3, lnp-1, lon-1, lon-8, lpd-2, lpd-3, lpd-5, lpd-6, lpd-7, lpd-9, lpr-1, lpr-3, lpr-4, lpr-5, lpr-6, lrk-1, lron-10,
lron-8, lsd-1, lsm-1, lsm-5, lsm-6, lsm-7, lst-1, lst-4, lst-5, lst-6, lsy-12, lsy-13, lsy-2, ltd-1, maa-1, madf-11, madf-2, madf-8, madf-9, mafr-1, mag-1, mai-2, mak-1, mak-2, malt-1,
mam-8, manf-1, mans-1, mans-3, marb-1, marc-6, mars-1, mask-1, mat-1, math-33, mbf-1, mbk-1, mboa-2, mboa-3, mboa-6, mboa-7, mca-2, mccc-1, mcd-1, mce-1, mcm-10, mcm-2, mcm-3, mcm-4, mcm-5,
mcm-7, mcrs-1, mct-6, mcu-1, mdf-1, mdf-2, mdh-2, mdl-1, mdt-1.2, mdt-18, mdt-19, mdt-22, mdt-26, mdt-6, mdt-8, mec-17, mec-6, mef-2, meg-3, mek-5, mekk-3, mel-26, mel-32, mel-46, memb-1,
mep-1, mes-2, mes-3, mesp-1, met-2, metl-1, metl-17, metl-2, metl-6, metr-1, mett-10, mev-1, mex-1, mff-2, mgat2, mib-1, mics-1, micu-1, mif-2, mif-3, mif-4, mig-15, mig-22, mig-23, mig-38,
mig-5, misc-1, mix-1, miz-1, mlcd-1, mlt-3, mlt-7, mlt-9, mltn-1, mltn-7, mma-1, mmab-1, mml-1, mnk-1, moa-2, moag-4, mob-1, mocs-1, mog-1, mog-3, mog-4, mom-1, mpc-2, mpdu-1, mppb-1,
mps-3, mpst-7, mpz-3, mpz-5, mrck-1, mre-11, mrg-1, mrp-2, mrp-5, mrpl-1, mrpl-12, mrpl-15, mrpl-16, mrpl-17, mrpl-18, mrpl-19, mrpl-2, mrpl-20, mrpl-23, mrpl-28, mrpl-35, mrpl-36, mrpl-37, mrpl-39, mrpl-40,
mrpl-45, mrpl-47, mrpl-49, mrpl-55, mrpl-9, mrps-12, mrps-16, mrps-17, mrps-18A, mrps-18B, mrps-21, mrps-23, mrps-24, mrps-28, mrps-31, mrps-35, mrps-6, mrps-7, mrs-2, mrt-2, msp-49, mtch-1, mtcu-2, mtd-1, mtm-3,
mtm-5, mtm-9, mtss-1, mtx-1, mua-6, mus-101, mut-15, mut-16, mut-7, mvk-1, myrf-1, myrf-2, mys-1, mys-4, nac-1, nadk-2, nap-1, nape-2, nars-1, nas-10, nas-23, nas-4, nasp-2, natb-1, natc-1,
nath-10, nbet-1, ncap-1, ncbp-1, ncbp-2, ncs-2, ndc-80, ndk-1, nduf-2.2, nduf-6, ndx-1, ndx-6, ned-8, nefr-1, nekl-2, nep-1, nfi-1, nfm-1, nfx-1, nfya-1, nfyc-1, nhl-2, nhr-104, nhr-105, nhr-113,
nhr-114, nhr-119, nhr-120, nhr-127, nhr-131, nhr-132, nhr-133, nhr-135, nhr-141, nhr-142, nhr-143, nhr-148, nhr-152, nhr-155, nhr-156, nhr-165, nhr-168, nhr-169, nhr-172, nhr-175, nhr-177, nhr-178, nhr-180, nhr-181, nhr-182,
nhr-19, nhr-201, nhr-202, nhr-205, nhr-209, nhr-21, nhr-212, nhr-218, nhr-22, nhr-221, nhr-228, nhr-23, nhr-237, nhr-238, nhr-25, nhr-251, nhr-255, nhr-256, nhr-258, nhr-259, nhr-263, nhr-265, nhr-270, nhr-3, nhr-31,
nhr-32, nhr-34, nhr-35, nhr-43, nhr-46, nhr-47, nhr-48, nhr-49, nhr-50, nhr-56, nhr-57, nhr-58, nhr-60, nhr-65, nhr-68, nhr-69, nhr-72, nhr-74, nhr-77, nhr-78, nhr-79, nhr-80, nhr-81, nhr-85, nhr-86,
nhr-89, nhr-90, nhr-94, nhr-97, nhx-3, nhx-4, nhx-5, nhx-9, nifk-1, nipi-3, nit-1, nkat-3, nkb-3, nlp-24, nlp-29, nlp-31, nlp-34, nlp-4, nlt-1, nmad-1, nmat-2, nmt-1, noah-1, noah-2, nog-1,
nol-10, nol-14, nol-56, nol-58, nol-6, nola-3, nono-1, nop-1, nos-3, npp-1, npp-10, npp-12, npp-13, npp-14, npp-15, npp-16, npp-18, npp-19, npp-20, npp-21, npp-22, npp-23, npp-3, npp-5, npp-6,
npp-7, npp-8, npp-9, nprt-1, nra-2, nra-3, nra-4, nrd-1, nrde-2, nrde-4, nsf-1, nspa-5, nspc-17, nspe-7, nspe-8, nst-1, nstp-10, nstp-2, nstp-8, nsun-1, nsun-5, ntl-11, ntl-2.1, ntl-2.2, nuaf-1,
nucb-1, nud-1, nuo-1, nuo-2, nurf-1, nxf-1, nxt-1, nyn-2, oac-35, oac-46, oac-51, oac-7, oat-1, oatr-1, obr-4, ocrl-1, oga-1, ogt-1, ooc-3, orc-1, orc-3, orc-5, osgl-1, osta-3, ostb-1,
ostd-1, ostf-4, otub-1, otub-2, oxy-4, pab-1, pab-2, pabp-2, pac-1, pafo-1, pah-1, pak-2, pals-22, pals-31, pan-1, panl-3, paqr-1, paqr-2, par-2, par-3, par-5, pas-1, pas-3, pas-4, pas-5,
pas-7, pash-1, pat-4, pat-6, patr-1, pbrm-1, pbs-1, pbs-2, pbs-3, pbs-4, pbs-6, pbs-7, pcaf-1, pcca-1, pcf-11, pch-2, pck-2, pcm-1, pcmd-1, pcn-1, pcrg-1, pde-12, pde-2, pdhk-2, pdi-2,
pdi-3, pdi-6, pdp-1, pdr-1, peb-1, pek-1, pen-2, perm-3, perm-5, pes-5, pfd-1, pfd-3, pfd-4, pfd-5, pfd-6, pfs-2, pgam-5, pgp-2, pgph-2, pgph-3, phb-1, phb-2, phf-10, phf-14, phip-1,
phm-2, pho-11, pid-3, pif-1, pifk-1B, pig-1, pigb-1, pigl-1, pigq-1, piit-1, piki-1, pinn-1, pisy-1, pix-1, pkc-3, pkg-2, plc-4, pld-1, plin-1, plk-1, plk-2, plp-1, plp-2, plpp-1.3, plrg-1,
pmk-2, pmk-3, pmp-2, pmp-3, pms-2, pmt-2, pod-2, pola-1, pole-1, pole-4, polh-1, polk-1, polq-1, popl-7, pot-1, ppfr-1, ppgn-1, pph-4.1, pph-4.2, pph-5, ppk-3, ppm-1.A, ppm-1.D, ppm-1.G, ppm-1.H,
ppm-2, pptr-1, pptr-2, pqbp-1.1, pqn-18, pqn-20, pqn-21, pqn-27, pqn-39, pqn-41, pqn-51, pqn-59, pqn-68, pqn-70, pqn-71, pqn-80, pqn-87, pqn-96, praf-3, prcc-1, pri-1, pri-2, prmt-1, prmt-5, pro-3,
prp-19, prp-31, prp-6, prp-8, prpf-4, prx-1, prx-11, prx-19, prx-5, psd-1, psf-1, pst-2, ptp-2, ptps-1, ptr-1, ptr-10, ptr-14, ptr-15, ptr-2, ptr-4, ptr-6, ptrn-1, puf-12, puf-9, pus-1,
pvf-1, pygl-1, qns-1, qua-1, rab-1, rab-11.1, rab-14, rab-18, rab-30, rab-5, rab-6.2, rab-7, rack-1, rad-23, rad-50, rad-51, rad-54.L, rad-8, rae-1, ragc-1, ran-1, ran-3, ran-4, ran-5, rars-1,
ras-2, rbbp-5, rbc-1, rbc-2, rbd-1, rbg-1, rbg-2, rbg-3, rbm-12, rbm-25, rbm-26, rbm-28, rbm-3.1, rbm-3.2, rbm-39, rbm-42, rbm-5, rbm-7, rbmx-2, rbpl-1, rbr-2, rbx-1, rbx-2, rcor-1, rcq-5,
rde-1, rde-10, rde-12, rde-2, rde-3, rde-4, rde-8, rec-1, reps-1, ret-1, rfc-1, rfc-2, rfc-4, rfip-1, rfl-1, rfp-1, rft-2, rga-1, rga-4, rga-8, rgr-1, rha-1, rheb-1, rhr-2, rhy-1,
rib-2, ric-19, rict-1, ril-1, ril-2, riok-1, rme-4, rme-8, rmh-2, rnf-1, rnf-121, rnh-2, rnp-2, rnp-6, rnr-1, rocf-1, rol-3, rol-6, rol-8, rom-4, rom-5, romo-1, rpa-2, rpac-19, rpb-10,
rpb-11, rpb-12, rpb-3, rpb-4, rpb-5, rpb-6, rpb-7, rpb-8, rpc-1, rpia-1, rpl-10a, rpl-10L, rpl-11.2, rpl-12, rpl-13, rpl-14, rpl-15, rpl-17, rpl-18, rpl-18A, rpl-19, rpl-21, rpl-22, rpl-23, rpl-23A.2,
rpl-24, rpl-26, rpl-28, rpl-29, rpl-3, rpl-30, rpl-31, rpl-32, rpl-34, rpl-35, rpl-35A, rpl-36, rpl-36A, rpl-37A, rpl-38, rpl-39, rpl-4, rpl-41.2, rpl-5, rpl-6, rpl-7, rpl-7A, rpl-8, rpl-9, rplp-0,
rplp-2.2, rpn-11, rpn-12, rpn-13, rpn-2, rpn-3, rpn-5, rpn-7, rpn-8, rpn-9, rpoa-1, rpoa-12, rps-10, rps-11, rps-12, rps-13, rps-14, rps-15, rps-15A, rps-17, rps-18, rps-19, rps-2, rps-20, rps-21,
rps-23, rps-24, rps-25, rps-26, rps-27, rps-27A, rps-28, rps-29, rps-3, rps-3A, rps-4, rps-5, rps-6, rps-7, rps-8, rps-9, rpsa-1, rpt-1, rpt-2, rpt-3, rpt-4, rpt-5, rpt-6, rrf-3, rrsr-1,
rsa-1, rsa-2, rsd-3, rsf-1, rsl-24D1, rsp-1, rsp-2, rsp-3, rsp-5, rsp-6, rsp-7, rsp-8, rsr-1, rsu-1, rtcb-1, rtfo-1, ruvb-1, ruvb-2, sacm-1L, saeg-1, sam-4, san-1, saps-1, sar-1, sars-1,
sars-2, sas-4, sas-5, sas-6, sax-1, sax-2, sax-7, scav-2, scav-3, scc-1, scc-2, scc-3, scd-1, sco-1, scpl-3, scyl-1, sdc-1, sdc-2, sdha-1, sdhb-1, sdhd-1, sdn-1, sds-22, sdz-1, sdz-35,
sec-12, sec-15, sec-16A.1, sec-16A.2, sec-22, sec-24.1, sec-3, sec-31, sec-61.A, sec-61.B, sec-61.G, seip-1, sek-3, sel-10, sel-12, sel-2, sel-5, sel-9, selt-1.1, sem-5, sep-1, serp-1.1, sesn-1, set-16, set-17,
set-2, set-21, set-26, set-4, sft-4, sftb-1, sfxn-1.2, sgt-1, shc-1, simr-1, sin-3, sip-1, sir-2.1, sir-2.2, ska-1, ska-3, skih-2, skn-1, skpt-1, slc-25A21, slc-25A29, slc-25A32, slc-25A37, slc-25A42, slc-30A9,
sld-2, slrp-1, sly-1, sma-10, sma-2, sma-3, sma-9, smc-3, smc-4, smc-5, smc-6, smcl-1, smcr-8, smg-1, smg-2, smg-5, smg-8, smgl-1, smgl-2, smk-1, smo-1, smr-1, sms-2, smu-1, smu-2,
sna-2, snb-1, snf-12, snf-6, snfc-5, snpc-3.4, snpc-4, snpn-1, snr-1, snr-2, snr-3, snr-4, snr-6, snr-7, snrp-40.1, snt-2, snu-66, snx-1, snx-13, snx-17, snx-3, soc-2, sod-1, sod-2, sod-4,
sol, somi-1, sop-2, sop-3, sor-3, sorf-1, spas-1, spat-1, spat-2, spat-3, spc-1, spcs-2, spd-1, spd-5, spe-39, spe-42, spe-46, spe-48, sph-1, spi-1, spk-1, spl-2, spn-4, spo-11, spp-13,
spr-2, spr-3, spt-5, sptf-3, sptl-3, sqd-1, sqt-1, sqv-3, sqv-6, srd-4, sre-23, srh-16, srh-17, srh-2, srh-269, srh-76, srh-89, sri-5, srlf-1, srlf-36, srp-7, SRP54, srpa-68, srr-10, srr-4,
srv-7, srw-145, srw-82, srx-21, srz-74, srz-97, ssb-1, ssup-72, sta-2, stau-1, sti-1, stip-1, stl-1, sto-4, str-176, str-31, strl-1, strm-1, stt-3, subs-4, suca-1, sucl-1, suco-1, suds-3, suox-1,
sup-1, sup-17, sup-26, sup-35, sup-37, supr-1, sur-2, sur-5, sur-7, sut-2, svh-5, swd-2.2, swp-1, sws-1, swsn-2.2, swsn-3, swsn-4, swsn-6, swt-4, syd-2, syf-1, syf-2, sym-1, sym-3, sym-4,
symk-1, sys-1, syx-5, szy-20, taf-10, taf-11.1, taf-11.3, taf-12, taf-3, taf-4, taf-6.2, taf-7.2, taf-8, tag-10, tag-123, tag-124, tag-131, tag-196, tag-266, tag-267, tag-273, tag-280, tag-281, tag-294, tag-297,
tag-30, tag-322, tag-325, tag-340, tag-342, tag-353, tag-52, tag-65, tag-72, tars-1, tasp-1, tatn-1, tba-1, tba-2, tba-4, tba-7, tba-8, tbb-1, tbb-2, tbb-6, tbc-11, tbc-14, tbc-2, tbc-20, tbc-6,
tbcb-1, tbcd-1, tbck-1, tbg-1, tbx-7, tcab-1, tcer-1, tctn-1, tdo-2, teg-1, teg-4, tent-5, tep-1, tfg-1, tftc-1, tgn-38, thk-1, thoc-5, thoc-7, tiar-1, tiar-2, tim-1, timm-17B.1, timm-23, timp-1,
tin-13, tin-9.1, tin-9.2, tipn-1, tir-1, tkt-1, tlk-1, tln-1, tlp-1, tmbi-4, tmed-1, tmed-10, tmed-3, tmem-107, tmem-131, toe-1, tofu-1, toh-1, tom-1, tomm-20, top-2, tos-1, tost-1, tpa-1, tpp-2,
tps-2, tra-4, tram-1, trap-1, trap-2, trap-3, trap-4, tre-1, trm-1, trm-2A, trpp-10, trpp-6, trpp-9, trr-1, try-3, try-5, tsn-1, tsp-21, ttb-1, ttc-36, ttc-37, ttc-4, ttc-7, ttll-5, ttr-30,
ttr-59, tub-2, tufm-1, tufm-2, twf-2, twk-10, twk-25, twk-5, txbp-3, txdc-12.1, txdc-12.2, txdc-9, txt-11, txt-5, tyr-3, uaf-2, uba-1, uba-2, uba-5, ubc-12, ubc-18, ubc-19, ubc-25, ubc-3, ubc-6,
ubc-7, ubc-9, ubh-4, ubl-5, ubq-1, ubq-2, ubql-1, ubr-4, ubr-5, ubxn-1, ubxn-2, ubxn-3, ubxn-6, ucr-1, ucr-2.1, ucr-2.2, uev-1, ufbp-1, ufc-1, ufd-1, ufd-2, ufd-3, uggt-1, ugt-12, ugt-13,
ugt-20, ugt-26, ugt-58, ugt-64, ugt-66, ulp-2, umps-1, unc-108, unc-112, unc-115, unc-14, unc-16, unc-18, unc-23, unc-31, unc-33, unc-37, unc-40, unc-45, unc-50, unc-59, unc-60, unc-61, unc-62, unc-69,
unc-73, unc-76, unc-84, unc-85, unc-94, uri-1, urm-1, usip-1, uso-1, usp-14, usp-3, usp-33, usp-39, usp-48, utp-20, utx-1, uvs-1, vab-10, vab-19, vars-1, vbh-1, vdac-1, vgln-1, vha-1, vha-12,
vha-13, vha-14, vha-15, vha-16, vha-19, vha-8, vha-9, vhp-1, vig-1, viln-1, vit-2, vnut-1, vpr-1, vps-2, vps-24, vps-25, vps-28, vps-32.1, vps-33.1, vps-33.2, vps-37, vps-39, vps-4, vps-45, vps-50,
vps-51, vps-60, vps-8, W01C8.5, wah-1, wapl-1, wdfy-2, wdr-20, wdr-23, wdr-46, wdr-48, wdr-5.1, wdr-5.2, wdr-5.3, wdr-60, wee-1.3, wht-3, wht-7, wip-1, wrb-1, wrm-1, wrt-1, wrt-10, wrt-3, wts-1,
wve-1, wwp-1, xbp-1, xbx-6, xnd-1, xnp-1, xol-1, xpa-1, xpb-1, xpo-1, xpo-2, xpo-3, Y74C10AM.1, yap-1, yars-2, ymel-1, zen-4, zer-1, zfp-1, zfp-3, zhit-1, zip-1, zip-2, zip-4, zipt-11,
zipt-9, zmp-2, zmp-3, zmp-4, znf-207, znf-598, zoo-1, ztf-13, ztf-17, ztf-27, ztf-3, ztf-7, ztf-9, zwl-1, zyg-1, zyg-11, zyg-8, zyg-9
